Organism: Homo sapiens
Source: miEAA, NPInter precursor

microRNAs (2):
- hsa-mir-451a
- hsa-mir-6807

microRNA set: NONHSAG048736
